# Rs1

Organism: Mus musculus
Source: miEAA, miRTarBase mature

microRNAs (17):
mmu-miR-693-5p mmu-miR-211-5p mmu-miR-376c-3p mmu-miR-742-3p mmu-miR-3473c mmu-miR-203-3p mmu-miR-221-3p mmu-miR-222-3p mmu-miR-880-3p mmu-miR-1931 mmu-miR-204-5p mmu-miR-509-5p mmu-miR-1903 mmu-miR-3064-3p mmu-miR-1928 mmu-miR-3065-5p mmu-miR-343
